positive regulation of chondrocyte differentiation
Xenopus laevis, Gene Ontology annotations

Any process that activates or increases the frequency, rate or extent of chondrocyte differentiation.

Identifier: GO:0032332
Synonyms: up regulation of chondrocyte differentiation; up-regulation of chondrocyte differentiation; upregulation of chondrocyte differentiation
Parent terms: is a regulation of chondrocyte differentiation; is a positive regulation of cell differentiation; is a positive regulation of cartilage development
Regulates: positively regulates chondrocyte differentiation
Aspect: biological process
Evidence codes: IEA electronic annotation; ISS sequence or structural similarity

Genes annotated directly (3):
- gdf5.L (growth differentiation factor 5 L homeolog): acts upstream of or within, IEA
- gdf5.S (growth differentiation factor 5 S homeolog): acts upstream of or within, IEA
- loxl2.L (lysyl oxidase like 2 L homeolog): acts upstream of or within, ISS
